# regulation of renal output by angiotensin (GO:0002019)

Organism: Rattus norvegicus
Source: miEAA, GO Annotations indirect mature

microRNAs (1):
- rno-miR-155-5p
